D[Arg4,Dab8]VP
Homo sapiens, Probes & Drugs

Targets (4):
- OXTR (oxytocin receptor): cellular pActivity 6.71
- AVPR2 (arginine vasopressin receptor 2): biochemical pActivity 8.74
- AVPR1B (arginine vasopressin receptor 1B): cellular pActivity 9.72
- AVPR1A (arginine vasopressin receptor 1A): biochemical pActivity 7.6
